# regulation of oligodendrocyte differentiation

Organism: Gallus gallus
Source: Gene Ontology annotations
Aspect: biological process
Evidence codes: IEA electronic annotation

Any process that modulates the frequency, rate or extent of oligodendrocyte differentiation.

Genes annotated directly: involved in, IEA (4):
DUSP15 SLC45A3 SOX1 TNFRSF21

Further genes annotated to more specific terms (6):
DAAM2, HES1, NOTCH1, QKI, TNFRSF1B, ZNF365

Identifier: GO:0048713
Parent terms: is a regulation of glial cell differentiation
Regulates: regulates oligodendrocyte differentiation
Child terms with annotated genes: positive regulation of oligodendrocyte differentiation (3); negative regulation of oligodendrocyte differentiation (3)
